# Cancer stem cell, Peripheral blood, Gastric Cancer

Organism: Homo sapiens
Source: CellMarker 2.0
Tissue: Peripheral blood
Condition: Gastric Cancer

Marker genes (1):
- EPCAM (epithelial cell adhesion molecule): experiment (PMID 20196789)

Papers: Targeting of cancer stem cell marker EpCAM by bispecific antibody EpCAMxCD3 inhibits pancreatic carcinoma. Journal of cellular and molecular medicine 2010 (PMID 20196789)
